Organism: Homo sapiens
Source: Enrichr library GeDiPNet 2023
Set type: genes associated with a disease
Resource: http://gedipnet.bicnirrh.res.in/

Genes (33):
- ALX4 (ALX homeobox 4)
- ARCN1 (archain 1 coat protein complex I subunit delta)
- BBS9 (Bardet-Biedl syndrome 9)
- BMP2 (bone morphogenetic protein 2)
- CNTN1 (contactin 1)
- DPH1 (diphthamide biosynthesis 1)
- EFNB1 (ephrin B1)
- ERF (ETS2 repressor factor)
- EZH2 (enhancer of zeste 2 polycomb repressive complex 2 subunit)
- FBN1 (fibrillin 1)
- FBN2 (fibrillin 2)
- FGFR1 (fibroblast growth factor receptor 1)
- FGFR2 (fibroblast growth factor receptor 2)
- FREM1 (FRAS1 related extracellular matrix 1)
- GLI3 (GLI family zinc finger 3)
- HSD17B4 (hydroxysteroid 17-beta dehydrogenase 4)
- IDS (iduronate 2-sulfatase)
- IFT122 (intraflagellar transport 122)
- IFT140 (intraflagellar transport 140)
- KIF15 (kinesin family member 15)
- KPTN (kaptin, actin binding protein)
- KRAS (KRas proto-oncogene, GTPase)
- NELL1 (neural EGFL like 1)
- NFIX (nuclear factor I X)
- OFD1 (OFD1 centriole and centriolar satellite protein)
- PEX19 (peroxisomal biogenesis factor 19)
- SMAD6 (SMAD family member 6)
- TBC1D7 (TBC1 domain family member 7)
- TCF12 (transcription factor 12)
- TRAIP (TRAF interacting protein)
- TWIST1 (twist family bHLH transcription factor 1)
- WDR35 (WD repeat domain 35)
- ZIC1 (Zic family zinc finger 1)

Set: Scaphocephaly
